Organism: Caenorhabditis elegans
Source: WormEnrichr library Phenotypes WormBase 2018
Set type: genes associated with a phenotype

Genes (11):
prg-1, fog-2, tofu-4, glp-1, tofu-1, fem-1, tofu-2, eef-1A.1, glp-4, ulp-5, prde-1

Set: 21U RNA expression variant WBPhenotype:0001759
